GO term: ventral spinal cord interneuron differentiation
Species: Mus musculus
Database: Gene Ontology annotations
Description: The process in which neuroepithelial cells in the neural tube acquire specialized structural and/or functional features of ventral spinal cord interneurons. Ventral spinal cord interneurons are cells located in the ventral portion of the spinal cord that transmit signals between sensory and motor neurons and are required for reflexive responses. Differentiation includes the processes involved in commitment of a cell to a specific fate.
Identifier: GO:0021514
Parent terms: is a cell differentiation in spinal cord; is a central nervous system neuron differentiation; part of ventral spinal cord development
Child terms with annotated genes: ventral spinal cord interneuron fate commitment (9)
Aspect: biological process
Evidence codes: IDA direct assay; IMP mutant phenotype

Genes annotated directly (3):
- Foxn4 (forkhead box N4): involved in, IMP PMID:20844123
- Gata2 (GATA binding protein 2): acts upstream of or within, IMP (occurs in future spinal cord; results in acquisition of features of spinal cord interneuron) PMID:10934027
- Lmo4 (LIM domain only 4): acts upstream of or within, IDA PMID:19666821

Further genes annotated to more specific terms (8):
Ascl1 Dbx1 Dll4 Dmrt3 Lhx3 Nkx2-2 Shh Sox1
